Organism: Mus musculus
Source: miEAA, GO Annotations indirect mature

microRNAs (127):
mmu-miR-466n-5p, mmu-miR-297c-5p, mmu-miR-466e-3p, mmu-miR-155-5p, mmu-miR-669f-3p, mmu-miR-3089-5p, mmu-miR-7b-5p, mmu-miR-3100-3p, mmu-miR-300-3p, mmu-miR-101a-3p, mmu-miR-146a-3p, mmu-miR-511-3p, mmu-miR-342-5p, mmu-miR-466h-5p, mmu-miR-466c-3p, mmu-miR-466e-5p, mmu-miR-410-3p, mmu-miR-23a-3p, mmu-miR-542-3p, mmu-miR-30e-5p, mmu-miR-362-5p, mmu-miR-93-5p, mmu-miR-29b-3p, mmu-miR-425-5p, mmu-miR-26a-5p,
mmu-miR-488-3p, mmu-miR-199a-3p, mmu-miR-20a-5p, mmu-miR-467f, mmu-miR-669m-5p, mmu-miR-30b-5p, mmu-miR-29b-1-5p, mmu-miR-181a-5p, mmu-miR-375-3p, mmu-miR-362-3p, mmu-miR-324-3p, mmu-miR-466p-3p, mmu-miR-706, mmu-miR-466n-3p, mmu-miR-199b-3p, mmu-miR-18a-5p, mmu-miR-182-5p, mmu-miR-10a-5p, mmu-miR-1a-3p, mmu-miR-448-3p, mmu-miR-214-3p, mmu-miR-22-3p, mmu-miR-335-3p, mmu-miR-665-3p, mmu-miR-466b-3p,
mmu-miR-466o-3p, mmu-miR-494-3p, mmu-miR-1199-5p, mmu-miR-96-3p, mmu-miR-1194, mmu-miR-339-5p, mmu-miR-15a-5p, mmu-miR-298-5p, mmu-miR-374b-5p, mmu-miR-149-5p, mmu-miR-377-3p, mmu-miR-1195, mmu-miR-141-3p, mmu-miR-34b-5p, mmu-let-7b-5p, mmu-miR-139-5p, mmu-miR-297a-5p, mmu-miR-466j, mmu-miR-329-3p, mmu-miR-346-3p, mmu-miR-9-5p, mmu-miR-466m-3p, mmu-miR-574-5p, mmu-miR-301b-3p, mmu-miR-467g,
mmu-miR-881-3p, mmu-miR-297b-3p, mmu-miR-10b-5p, mmu-miR-758-3p, mmu-miR-133a-3p, mmu-miR-106b-5p, mmu-miR-126a-3p, mmu-miR-369-3p, mmu-miR-541-5p, mmu-miR-466d-3p, mmu-miR-466p-5p, mmu-miR-466a-5p, mmu-miR-1912-3p, mmu-miR-466i-5p, mmu-miR-145a-5p, mmu-miR-30c-5p, mmu-miR-3090-5p, mmu-miR-466k, mmu-miR-5135, mmu-miR-200c-3p, mmu-miR-376c-3p, mmu-miR-466f-3p, mmu-miR-3065-5p, mmu-miR-471-3p, mmu-miR-1198-5p,
mmu-miR-669j, mmu-miR-466i-3p, mmu-miR-384-5p, mmu-miR-223-3p, mmu-miR-30d-5p, mmu-miR-466d-5p, mmu-miR-344e-3p, mmu-miR-876-5p, mmu-miR-297b-5p, mmu-miR-340-5p, mmu-miR-344d-3p, mmu-miR-128-3p, mmu-miR-29a-3p, mmu-miR-1187, mmu-miR-669i, mmu-miR-150-5p, mmu-miR-342-3p, mmu-miR-17-5p, mmu-miR-3964, mmu-miR-30a-5p, mmu-miR-709, mmu-miR-466m-5p, mmu-miR-200b-3p, mmu-miR-124-3p, mmu-miR-466l-5p,
mmu-miR-1306-5p, mmu-miR-466a-3p

microRNA set: positive regulation of glucose import (GO:0046326)
